Organism: Mus musculus
Source: miEAA, miRPathDB GO Biological process mature

microRNAs (1):
mmu-miR-369-5p

microRNA set: negative regulation of growth
